Organism: Mus musculus
Source: Gene Ontology annotations
Aspect: biological process
Evidence codes: IDA direct assay

Genes annotated directly (1):
- Slc30a2 (solute carrier family 30 (zinc transporter), member 2): involved in, IDA PMID:21289295

GO term: zinc ion import into mitochondrion
The directed import of zinc(2+) from the cytosol, across an organelle membrane, into a mitochondrion.
Identifier: GO:0140917
Parent terms: is a zinc ion import into organelle
